Transcription factor: ZSCAN18 (zinc finger and SCAN domain containing 18)
Species: Homo sapiens
Database: ChEA3 tissue library, ovary
Content: genes co-expressed with the factor in samples of this tissue

Co-expressed genes (300):
AXIN2, SLC35E2B, TBC1D16, CUL7, DDR1, MBD1, PTK7, ZNF160, ZNF549, CTD-2245F17.3, ZNF558, TTC28, PLXNB1, SCAP, TRIM56, ZNF606, METRNL, TRAPPC12, TLN1, FAM234A, MAPK14, LAMB2, OGFOD3, ANKS1A, IQCN,
DLGAP4, MRPL9P1, FCER2, RASSF10, ALG1L2, NISCH, ZNF677, H4C5, CTD-2666L21.1, PKD2, AC064836.3, CTBP1, PROKR1, CLSTN1, KANSL1, ZNF543, BNIP3P20, ZNF667, RP3-359N14.1, OR1F12P, PRPF40B, RP11-298C3.2, H4C8, GRAMD4, FBN3,
ZNF772, UBE2QL1, UNGP3, PARVG, RP11-820K3.2, CEP68, RP11-434D2.9, CTDSP1, SLC25A1P3, PPFIBP2, CXXC5, NINL, PPARGC1B, OBSCN, CASTOR2, INSRR, AC079781.8, SHC1P2, PBXIP1, RP11-434I12.5, CHRNA3, RP11-475I24.7, TMEM86A, PPP6R1, MTCYBP11,
NEU2, OR4K3, RP11-96L14.8, RP11-349A22.2, ABC7-481722F1.1, RP11-497J7.2, NYNRIN, KREMEN1, SPMIP9, TMEM74B, IPPKP1, H3C12, TSGA10IP, DUX4L34, MTCO1P54, GS1-388B5.4, RABEPKP1, NARS1P2, RP1-20N18.4, OR8A2P, DNM1P30, CHD3, RP11-76E16.2, H4C2, PES1P1,
LMAN1L, RP11-638L3.4, IGSF21, PSMC1P6, HDAC7, RP11-545A16.3, RP11-528A10.1, RPGR, RP11-440I14.4, SLC35E2A, OR11Q1P, RP11-640N20.6, KCNK16, NLK, ANKRD54P1, ABCD1P4, UPF1, ZNF862, RPS4XP4, MTMR3, PABPC1P13, CDC42EP4, OR5L1, AC017104.4, ZNF329,
TRRAP, ALPL, INO80D, KRT19P3, AKAP8L, RP11-74E24.2, ZNF8, FZD1, RP11-1166P10.6, VANGL2, PRAMENP, RP4-614C10.5, RCC2P5, KIAA1958, RP11-529H20.3, ARL2BPP3, MYLIP, KLF13, SETDB1, OPN1MW, TMEM119, FAM186B, CAPN15, LRIT2, EHMT2,
SLC25A29, OR6N1, ZNF844, ZNF559-ZNF177, IQCE, ASS1P4, ZBTB4, SSBP2, ZIK1, IGFBP2, PKN1, H2BC16P, INKA2, ZBTB7B, RBPMS2P1, AL353662.1, PTBP1P, COL18A1, ERICH4, FHIP1B, RP11-86K22.1, FKBP4P7, ZNF687, TSPY5P, HDAC4,
ZNF853, RAB5B, TNNI1, PRRC2B, MS4A10, RESF1, RP11-345J4.3, ZNF528, ACP7, CACNG2, RP11-261C10.7, PTOV1, NOTO, GRIN1, WDR74, LPAR5, MMP23A, MICOS10-NBL1, AC004899.3, RP11-30M20.1, RP3-382I10.3, RNF43, EIF4BP8, RNF31, CCHCR1,
ATP2B4, HEXIM1, AC125238.3, MGAT5, ASPNAT, ZKSCAN7, RP11-12M9.3, GSN, NFATC4, SLC35G5, ZNF460, ZNF704, ZGPAT, FOXJ1, HSPB9, NUMA1, RP11-356O24.1, TNKS, PPP1R26P4, RP11-167N4.5, ZNF776, UBN2, RP11-292B8.2, GPRASP1, DAGLA,
SNTG1, STON1, MAPK8IP2, ZNF347, IL40, HSDL1, SRGAP3, IGKV1D-12, HSFX2, RPL5P1, ATG4B, RP11-128B16.5, EIF4A2P5, CCDC6, RP11-552J9.14, LRP1, NELFA, MEF2A, PCDHB5, ZMYM3, APCDD1, TPRN, FRS3, RP11-402P6.9, AC007192.4,
YBX1P4, LTO1, WASH2P, TMEM59L, ESR1, EXOC7, HRH2, PCGF3, HDAC5, PAX8, MYO9B, ZNF266, FTLP10, RNFT2, EGR4, CLSTN3, CDCP2, CCDC24, FAM222A, PLXDC2, CALHM2, KLK2, TRGV9, MXRA8, PLN,
PLCG2, CEACAMP11, MEX3A, RSBN1L, TTPAL, CRAMP1, RGL2, NPHP4, RP11-347C12.3, OPN4, RP11-109P14.2, TNNT3, NR5A1, TMBIM7P, PKD1P6, BRINP1, RPL26P19, GARRE1, KDM4B, SLC38A10, MTCL2, PDIA2, RPL7P22, MAP3K11, RP5-988G15.1
